GO term: endocytic vesicle lumen
Species: Bos taurus
Database: Gene Ontology annotations
Description: The volume enclosed by the membrane of an endocytic vesicle.
Identifier: GO:0071682
Parent terms: is a intracellular organelle lumen; part of endocytic vesicle
Aspect: cellular component
Evidence codes: IEA electronic annotation

Genes annotated directly (1):
- CSF3 (colony stimulating factor 3): located in, IEA
